GO term: maintenance of postsynaptic density structure
Species: Rattus norvegicus
Database: Gene Ontology annotations
Description: A process which maintains the organization and the arrangement of proteins in the presynaptic density.
Identifier: GO:0099562
Parent terms: is a maintenance of postsynaptic specialization structure
Aspect: biological process
Evidence codes: IDA direct assay; IEA electronic annotation; IMP mutant phenotype; ISO sequence orthology

Genes annotated directly (2):
- Arf6 (ARF GTPase 6): involved in, IDA (occurs in glutamatergic synapse; occurs in hippocampal formation) PMID:16672654; IMP (occurs in glutamatergic synapse; occurs in hippocampal formation) PMID:16672654
- Psd (pleckstrin and Sec7 domain containing): involved in, IDA (occurs in glutamatergic synapse; occurs in hippocampal formation) PMID:16672654; IMP (occurs in glutamatergic synapse; occurs in hippocampal formation) PMID:16672654

Genes annotated directly: involved in, IEA (13):
- Dlg3 (discs large MAGUK scaffold protein 3)
- Mpp2 (MAGUK p55 scaffold protein 2)
- Magi2 (membrane associated guanylate kinase, WW and PDZ domain containing 2)
- Dlg2 (discs large MAGUK scaffold protein 2)
- Tanc2 (tetratricopeptide repeat, ankyrin repeat and coiled-coil containing 2)
- Ppfia2 (PPFI scaffold protein A2)
- Shank2 (SH3 and multiple ankyrin repeat domains 2)
- Shank1 (SH3 and multiple ankyrin repeat domains 1)
- Shank3 (SH3 and multiple ankyrin repeat domains 3)
- Dlg4 (discs large MAGUK scaffold protein 4)
- Dlg1 (discs large MAGUK scaffold protein 1)
- Dlgap1 (DLG associated protein 1)
- Ctnnd2 (catenin delta 2)

Genes annotated directly: involved in, ISO (4):
- Prickle2 (prickle planar cell polarity protein 2)
- Prickle1 (prickle planar cell polarity protein 1)
- Csmd2 (CUB and Sushi multiple domains 2)
- Dgkz (diacylglycerol kinase zeta)
